Organism: Aspergillus nidulans FGSC A4
Source: Gene Ontology annotations
Aspect: biological process
Evidence codes: IBA biological aspect of ancestor

Genes annotated directly (3):
- ANIA_04531 (alpha/beta fold hydrolase): involved in, IBA
- ANIA_07292 (alpha/beta fold hydrolase): involved in, IBA
- ANIA_05183 (alpha/beta hydrolase): involved in, IBA

Further genes annotated to more specific terms (8):
- ANIA_03276 (SDR family oxidoreductase)
- ANIA_05379 (SDR family oxidoreductase)
- ANIA_06621 (alpha/beta hydrolase)
- ANIA_06950 (uncharacterized protein)
- ANIA_07403 (alpha/beta hydrolase)
- ANIA_08743 (lipase family protein)
- ANIA_10805 (putative lipase)
- ANIA_10875 (SDR family oxidoreductase)

GO term: acylglycerol catabolic process
The chemical reactions and pathways resulting in the breakdown of acylglycerol, any mono-, di- or triester of glycerol with (one or more) fatty acids.
Identifier: GO:0046464
Synonyms: acylglycerol breakdown; acylglycerol catabolism; acylglycerol degradation
Parent terms: is a acylglycerol metabolic process; is a neutral lipid catabolic process; is a glycerolipid catabolic process
Child terms with annotated genes: triglyceride catabolic process (7); diacylglycerol catabolic process (1)
